Organism: Homo sapiens
Source: Enrichr library UK Biobank GWAS v1
Set type: genes mapped to variants associated with a trait
Resource: https://www.ukbiobank.ac.uk/tag/gwas/

Genes (73):
THADA, GLIS3, EFEMP1, SDC3, KERA, DGKG, FOLH1, IL1RAPL1, SLC25A22, ST7L, DIRC3, ABCA1, ZNF469, FOXP1, NEDD4, AAGAB, ARID5B, PDE7B, LMX1B, ADAMTS18, LYPLAL1, MOCS2, SMC1B, CDH11, KIAA1217,
ANTXR1, ADAMTS6, MYOC, ARHGEF12, TRIM49B, COL6A1, GAS7, ABCA6, MAMDC2, ANGPTL2, FOXC1, ADAMTS8, FMNL2, PTPRJ, SMC2, QSER1, TRIM48, CAV2, ANGPT1, AFAP1, MOCS1, TCF4, TYR, PLCE1, MADD,
PKHD1, GMDS, SEPTIN9, FNDC3B, COL5A1, MYOF, ANGPTL7, OR4C13, FOXO1, LINC02871, TMCO1, DTWD2, LINC02692, CNIH4, DACH2, MXRA8, MYBPC3, METRNL, LTBP1, LMO7, ADAMTS17, FER, ANPEP

Set: Left intra-ocular pressure, Goldmann-correlated 5263 raw
